antimicrobial humoral immune response mediated by antimicrobial peptide (GO:0061844)
Danio rerio, FishEnrichr library GO Biological Process 2018

Set type: genes annotated to a Gene Ontology biological process

Genes (10):
LOC567656, cxcl11.7, pglyrp5, LOC100334604, LOC101883994, cxcl8b, cxcl18b, cxcl19, cxcl20, cxcl8a
